macrophage activation
Gallus gallus, Gene Ontology annotations

A change in morphology and behavior of a macrophage resulting from exposure to a cytokine, chemokine, cellular ligand, or soluble factor.

Identifier: GO:0042116
Synonyms: macrophage polarization
Parent terms: is a myeloid leukocyte activation
Child terms with annotated genes: microglial cell activation (5); macrophage activation involved in immune response (8)
Aspect: biological process
Evidence codes: IBA biological aspect of ancestor; IDA direct assay; IEA electronic annotation; IMP mutant phenotype

Genes annotated directly (3):
- CATH1 (cathelicidin 1): involved in, IDA PMID:16326712; IMP PMID:24491488
- CATH2 (cathelicidin 2): involved in, IDA PMID:16326712
- INFG (interferon gamma): involved in, IDA PMID:25086294; IBA; IEA

Genes annotated directly: involved in, IEA (5):
- EDN2 (endothelin 2)
- FOXP1 (forkhead box P1)
- STK39 (serine/threonine kinase 39)
- TLR4 (toll like receptor 4)
- WNK4 (WNK lysine deficient protein kinase 4)

Further genes annotated to more specific terms (11):
- A0A8V0XYT6
- A0A8V0ZRJ7
- A0A8V1A3Y0
- APP (amyloid beta precursor protein)
- C1QA (complement C1q A chain)
- CLU (clusterin)
- JAK2 (Janus kinase 2)
- OVOA (ovomucin subunit alpha)
- OVOB (ovomucin subunit beta)
- SBNO2 (strawberry notch homolog 2)
- SYK (spleen associated tyrosine kinase)
